Set: MP_ABNORMAL_CALCIUM_ION_HOMEOSTASIS
Species: Mus musculus
Database: MSigDB 2026.2.Mm, Mammalian Phenotype Ontology
Description: anomaly in the processes involved in the maintenance of an internal equilibrium of calcium ions within the body or between a cell and its external environment
Exact source: MP:0004231

Members (443):
1500009L16Rik, 4931429L15Rik, 4933402N03Rik, 6430548M08Rik, Abcb4, Abcc5, Abcc6, Abcd3, Abhd8, Abl1, Acbd5, Acy3, Adcy6, Adgrb3, Adgrl3, Adipor1, Agpat1, Akap7, Akap9, Akr1b1, Alb, Aldh1b1, Ank1, Ankrd60, App,
Aqp3, Arhgap18, Arhgap22, Arid3c, Arl5c, Arpc1b, Art1, Asb15, Ash2l, Atp2a2, Atp2b1, Atp2b2, Atp6v1b1, Atp6v1h, Atpsckmt, Atxn7l1, AU021092, Aurkaip1, Avpi1, Bace2, Baiap2, Baz1b, Bcar3, Bcl7c, Bhlhe40,
Bloc1s4, Bmp3, Borcs6, Bscl2, Btbd2, Btk, C1qc, C2cd2, Cachd1, Cacna1c, Cacna1d, Cacna1s, Cacna2d3, Cacnb3, Calca, Calcr, Calr, Casp4, Casr, Catsper1, Cav1, Ccdc32, Ccdc78, Cd200, Cd22,
Cd72, Cdc73, Cdh18, Cdh23, Celf4, Cenpo, Chaf1b, Chct1, Chd7, Cisd2, Clcn5, Clcnkb, Cldn16, Cldn2, Cldn4, Cldnd2, Clec2d, Clk1, Clock, Cnih2, Col16a1, Col17a1, Col4a5, Cox7a2l, Cpap,
Cpe, Cpeb3, Cpeb4, Cpn1, Cracdl, Cryba1, Csf1, Csn1s1, Ctsa, Ctso, Cxcr2, Cyb561, Cyp24a1, Cyp27b1, D830005E20Rik, Dbn1, Deup1, Dlx3, Dmp1, Dmpk, Dnah1, Dnah5, Dnajc2, Dnajc30, Dnase1l2,
Dnm2, Dok3, Dpf3, Dpp8, Dsg1c, Duox2, Duoxa2, Edem1, Eftud2, Eid2b, Eif2ak2, Eif4e3, Eml3, Enpp1, Ensa, Entr1, Eps8l2, Ermp1, Erp44, Etv6, Fads6, Fam184b, Fam20c, Fam222a, Fam234b,
Fam43a, Fbxo10, Fbxo42, Fcer1g, Fgf13, Fgf23, Foxj3, Frmd4a, Fryl, Fshr, Galnt3, Gcgr, Gcm2, Gdap1, Gimap6, Gm2a, Gna11, Gnas, Gnb1l, Gng12, Gopc, Gpcpd1, Gpd1, Gpr4, Gpr63,
Gprc6a, Grhl3, Grid1, Gulo, Gys2, Hcfc2, Hectd1, Hibadh, Hlcs, Hnf1a, Hnf4a, Hnrnpab, Hspa4l, Hspb1, Il2ra, Il6st, Itch, Itga8, Itgb3, Jak1, Jakmip2, Jph4, Kank1, Kcnh6, Kcnj10,
Kcnk12, Kctd1, Kctd5, Kctd9, Kdm4c, Keg1, Kin, Kl, Klf12, Kptn, Krt7, Lax1, Ldlrad1, Lepr, Limch1, Lmnb1, Lonrf2, Lonrf3, Lrba, Lrch2, Lrp5, Lrrc28, Lrrc3, Lrrc41, Lrrc78,
Lrrc8c, Lrrfip1, Lypla1, Mab21l2, Man2a1, Marco, Mavs, Med11, Men1, Mgat2, Mir27a, Mmaa, Mmp15, Mmut, Mpzl3, Mrap2, Mrln, Mrps25, Ms4a1, Mstn, Mt4, Mtmr14, Mtnr1a, Mxd4, Mybph,
Mynn, Myof, Ndfip2, Ndrg3, Ndufs1, Necap2, Nedd1, Neil2, Neurod2, Nfatc2ip, Nfkb1, Niban3, Ninj2, Nipsnap3b, Nlrp2, Nrsn2, Nsl1, Nt5e, Oaz2, Orai1, Pak6, Papola, Paqr5, Paqr6, Pbld1,
Pcsk5, Pdcd6ip, Pdgfd, Pdgfrl, Pdpn, Peak1, Peds1, Pgap4, Pgpep1, Phex, Pierce2, Pik3cd, Pik3cg, Pitpnm1, Pkn1, Pkp4, Pla2g4e, Plcb3, Plce1, Plcg2, Plcl2, Pld4, Plekha1, Plvap, Plxnc1,
Pmepa1, Pmpca, Pof1b, Pold4, Ppp3ca, Prelp, Prlr, Prom2, Prpf6, Prrg2, Ptdss1, Ptger2, Ptger4, Ptgs2, Pth, Pth1r, Pthlh, Ptk2b, Pygm, Rab19, Rapgef4, Rbmx, Reps2, Rgl3, Rgp1,
Rgs1, Rin3, Rint1, Rnf144b, Rnf180, Rnf214, Rogdi, Rpap3, Rpia, Rras, Rreb1, Rwdd2a, Rxfp2, Ryr1, S100a16, Sag, Samd9l, Satb2, Scgb1a1, Scoc, Scube3, Sec31b, Sepsecs, Shank3, Sidt2,
Sik3, Six1, Slc12a1, Slc12a3, Slc24a2, Slc25a4, Slc26a1, Slc26a4, Slc28a1, Slc2a12, Slc34a1, Slc34a2, Slc34a3, Slc38a10, Slc39a2, Slc48a1, Slc4a1, Slc4a11, Slc4a4, Slitrk4, Smc6, Snx10, Sod2, Specc1l, Sppl2a,
Sptlc3, Stac3, Stim1, Stk39, Stx17, Stxbp4, Sun3, Sun5, Syt17, Tarbp1, Tbc1d12, Tbc1d30, Tcea2, Tcf21, Tcirg1, Tctn3, Tex2, Tex261, Tfap2b, Tgif2, Tial1, Tldc2, Tmco1, Tmco6, Tmem100,
Tmem203, Tmem218, Tmem225, Tmem237, Tmem254, Tmem263, Tmem38b, Tmem68, Tmprss6, Tmtc4, Tnfrsf1a, Tnfsf11, Trmt2a, Trpm4, Trpv5, Tspan7, Ttc39a, Tubal3, Tusc2, Txnip, U2af2, Ube2i, Ubp1, Umod, Vdr,
Vkorc1l1, Wbp1l, Wdr37, Wdr38, Wdr73, Wwox, Xdh, Zdhhc20, Zfand3, Zfp106, Zfp280d, Zfp445, Zfp61, Zfyve26, Zmym4, Znhit6, Zscan10, Zzef1
